Organism: Homo sapiens
Source: Harmonizome dataset InterPro Predicted Protein Domain Annotations
Set type: protein domain
Association: protein-protein domain associations by sequence similarity to domain signatures
Measurement: association by computational motif search

Genes (7):
A2M A2ML1 C3 C4A C4B_2 CD109 CPAMD8

Gene set: Alpha-2-macroglobulin, thiol-ester bond-forming
Link: https://www.ebi.ac.uk/interpro/entry/IPR019565
